Organism: Homo sapiens
Source: Enrichr library Rummagene kinases
Set type: gene sets mined from supplementary tables of open-access papers
Resource: https://rummagene.com/

Genes (10):
AMN1 BICD1 DENND5B DNM1L ETFBKMT FGD4 PKP2 RESF1 SINHCAF YARS2

Gene set: PMC5189935-pmed.1002201.s013.xlsx-HR HER2- Deletion-12P11 21 ERBB2
Study: PMC5189935
